SCMH1 (Scm polycomb group protein homolog 1)
Homo sapiens, ChEA3 tissue library, all tissues

Content: genes co-expressed with the factor in samples of this tissue

Co-expressed genes (300):
KIF25, RP11-680L20.1, SPATA31H1, AC138744.2, HNRNPA3P13, RP5-1073F15.1, PRSS51, FAM194C, TGIF2P1, GBA1LP, EEF1B2P8, OR8B7P, AC007040.11, RP11-739N20.3, RP11-266L9.3, FAM234B, PTCHD3P2, RP11-311D14.1, RP11-384K6.6, C21orf140, MTMR9LP, CTC-498M16.3, CRISP2, AKAP4, RP11-527L4.9,
C2orf78, HSFY1P1, AZGP1P1, RP11-98J23.1, TEX55, SPATA31A5, LRRC74A, RIBC1, LRRC37A4P, RAD21L1, U51561.1, RP11-1109M24.13, SPATA31A1, CTD-3236F5.1, RP11-249L12.1, GOLGA6L9, GTF2IP12, SOFU1, RNF31, MT1JP, FSCB, DNAJC4, TPD52L3, RERE, TCP11,
RP11-98D18.7, ASB12, PHF10, MS4A14, RP3-415N12.1, BCL2L12, ZKSCAN8, CCDC188, PRM2, HSFY2, RP11-689J19.1, ZNRF4, SPATA31C1, SPATA31A3, LRTM3, CTA-246H3.8, SPATA31C2, C3orf22, CLTCL1, GTSF1L, ACSBG2, RP11-419N10.5, RPL7P35, TRIM42, RAB40C,
C9orf50, RP13-254B10.1, LRRC37A3, RPS26P43, RGS22, CYP4F35P, CREBZF, SOX30, TBC1D3F, CALR3, ODF1, TSSK3, CTAGE1, TPPP2, PGK2, PRM1, SPPL2C, EIF4BP8, C11orf42, DRICH1, CABS1, SMCP, PHF7, ACTL7A, ZNF181,
RP1-128M12.3, NUP210L, ZNF541, RP5-1042K10.12, TCEA3, AKNAD1, TEX56P, COG3, HMGB4, DUSP21, RP11-10K17.3, TEX44, ZBTB47, RP4-816N1.8, IRGC, AQP11, ZIM2, SPATA31D5P, MAST2, NSUN4, AC005077.14, LRRC37A12P, TXNDC2, OR7E104P, BSDC1,
PRSS54, AKAP1, DIPK1B, GIGYF2, KIF2B, RUSF1, SPATA20, ATP5PBP1, RP11-779O18.2, C16orf78, SPATC1, ALMS1, RNF148, OR11K1P, DENND6A, RP11-24M17.5, RAI1, RP11-848G14.5, RP11-162O14.1, RP11-162O14.2, ARHGAP35, NOC4L, SPATA31A6, SPATA3, RANBP9,
PRNT, SUGP2, ANGEL1, LMNTD2, TBATA, RP11-1379J22.7, PRRC2A, LPIN1, AXDND1, CYMP, FAM193B, SPATA12, CBR3, DYRK1B, XPO5, UBE2U, HDLBP, SAMD13, ACIN1, GTF2IP20, TMCO2, DNAJB7, NPIPA1, NPIPB4, BPIFA3,
AC130709.1, TSKS, CTC-441N14.4, ILDR1, RNF133, PHKA2, SPEG, MOSPD3, HERC2P2, UBQLNL, RP11-566K19.5, SPATA31D1, MROH5, PTPN23, CPAP, MRPS31P2, TSSK6, RP11-505K9.4, LRRC37A6P, RP11-1023L17.2, USP25, NUMA1, PPP1R12B, FYCO1, COG1,
PHF2, UBQLN3, RP11-798K23.3, CDK16, BAG6, TRIT1, RP11-526D8.7, CAND2, MSH5-SAPCD1, GXYLT1P3, CIMAP1D, ZNF391, RP11-360D2.1, TBC1D28, NFIC, TRMT5, REPIN1, CTD-2552B11.3, CAPZA3, RNF151, CPT1B, CDK5RAP2, NSD2, HOXB2, RGPD3,
CHCT1, SPATA31F2P, RP11-726G1.1, SPATA31E1, GYS1, RP11-613H2.1, MYH7B, C20orf173, LRRC37A17P, SPACA4, SPZ1, SLC4A3, DOCK1, CCDC54, NUP98, RP4-657E11.10, ACADM, ADNP2, RP11-462B18.1, SORBS3, ACKR5, SLC6A10P, SPATA31F1, HNRNPLP2, ANO2,
SRRM5, AC004980.9, DNAJB8, SPMIP4, RBM5, ATXN2L, MYO18A, GPR137, GGT7, RP11-404K5.2, SRRM2, GARIN3, RP11-114H24.2, HSFY1, FNDC8, SSUH2, AP2A1, DBIL5P, C10orf62, COX8C, ETNK2, UBR4, FNBP4, MFN2, STAU1,
TSSK2, ZNF609, UBL4B, ZNF358, SOX3, GTF2IP9, HCN4, RNASEH1P2, FAIM, SLC2A4RG, DDX11, DPY19L3, PI4KA, SPECC1L, GARIN6, PRPF8, ACACA, TMEM191A, PPIL2, ZNF586, AFF4, PPP1R2C, BAHCC1, GOLGA6L10, TTLL3
